Gene list: ectoderm
Species: Homo sapiens
Database: Harmonizome dataset TISSUES Curated Tissue Protein Expression Evidence Scores
Description: The outer of the three germ layers of the embryo (the other two being mesoderm and endoderm). Ectoderm gives rise to epidermis and neural tissue. (BRENDA Tissue and Enzyme Source Ontology, BTO_0000315)
Set type: tissue
Association: protein-tissue associations by integrating evidence from manual literature curation
Measurement: association by literature curation

Genes (21):
- ABCB6 (ATP binding cassette subfamily B member 6 (LAN blood group))
- APCDD1 (APC down-regulated 1)
- CES4A (carboxylesterase 4A)
- CGN (cingulin)
- CNKSR1 (connector enhancer of kinase suppressor of Ras 1)
- ELMO2 (engulfment and cell motility 2)
- IFT88 (intraflagellar transport 88)
- KCNMA1 (potassium calcium-activated channel subfamily M alpha 1)
- KCNMB2 (potassium calcium-activated channel subfamily M regulatory beta subunit 2)
- MSX1 (msh homeobox 1)
- NET1 (neuroepithelial cell transforming 1)
- PDLIM7 (PDZ and LIM domain 7)
- PPP4R1 (protein phosphatase 4 regulatory subunit 1)
- PRMT8 (protein arginine methyltransferase 8)
- PRPF3 (pre-mRNA processing factor 3)
- PRXL2B (peroxiredoxin like 2B)
- PUDP (pseudouridine 5'-phosphatase)
- SLC4A7 (solute carrier family 4 member 7)
- SOX11 (SRY-box transcription factor 11)
- TADA1 (transcriptional adaptor 1)
- ZNF512 (zinc finger protein 512)
